GO term: response to serotonin
Species: Caenorhabditis elegans
Database: Gene Ontology annotations
Description: Any process that results in a change in state or activity of a cell or an organism (in terms of movement, secretion, enzyme production, gene expression, etc.) as a result of a serotonin stimulus.
Identifier: GO:1904014
Parent terms: is a response to monoamine; is a response to oxygen-containing compound
Aspect: biological process
Evidence codes: IMP mutant phenotype

Genes annotated directly (5):
- flp-1 (SQPNFLRF-amide): involved in, IMP PMID:23023001
- eat-16 (RGS domain-containing protein;Regulator of G-protein signaling 7): involved in, IMP PMID:23023001
- goa-1 (Guanine nucleotide-binding protein G(o) subunit alpha): involved in, IMP PMID:23023001
- egl-3 (Neuroendocrine convertase 2): involved in, IMP PMID:11717360
- emb-9 (Collagen alpha-1(IV) chain): involved in, IMP PMID:23023001
